microRNA set: KLHL29
Species: Homo sapiens
Database: miEAA, miRTarBase mature

microRNAs (1):
- hsa-miR-127-5p
